# blood protein disease

Organism: Saccharomyces cerevisiae S288C
Source: Alliance of Genome Resources disease annotations
Evidence codes: IEA electronic annotation

Hematologic diseases caused by structural or functional defects of BLOOD PROTEINS.

Associated genes (1):
- YPK3 (putative protein kinase YPK3): implicated via orthology, IEA based on Rps6kb1 (Rno)

Further genes annotated to more specific terms (43):
CDC21, GLK1, YKE4, STE6, EMI2, DIS3, MHT1, HEM2, HEM3, AAH1, MET13, HMX1, RRP4, SSH1, MRL1, HRD3, MSN5, EST2, ERG12, YKU80, FOL2, CTS2, TRE2, RAD57, SOD2,
ADP1, HNT3, RAD10, RAD3, UNG1, BOR1, HXK2, SEC61, FRE7, PKC1, LHS1, NUP2, DNL4, HXK1, NGK1, MET12, VPS70, GTT2

Identifier: DOID:620
Synonyms: blood protein disorder; blood protein disorders
Parent terms: is a hematopoietic system disease
Child terms with annotated genes: sickle cell disease (13); dysgammaglobulinemia (2); agammaglobulinemia (7); Hypoproteinemia (1); Paraproteinemias (28); Hypergammaglobulinemia (2)
